Neurocognitive Disorders
Homo sapiens, Enrichr library DisGeNET

Set type: genes associated with a disease
Resource: https://www.disgenet.org

Genes (43):
AGRP, APOE, ARTN, AUTS2, CCL2, CCL5, CD38, CEBPB, CSF2, EPO, ERVK-11, ERVK-12, ERVK-18, ERVK-2, ERVK-20, ERVK-22, ERVK-32, ERVK-6, ERVW-1, F2R, FGF2, GLS, HMOX1, IFNG, IGF1,
IGF2R, INS, ITIH4, LAMC2, MAK16, MAP3K11, NFE2L2, PNO1, PTBP1, RBMS3, SMOX, SPP1, SRRM2, STAT1, TAT, TP53, TREM2, ZFP36
